PPIG
Homo sapiens, miEAA, NPInter mature

microRNAs (71):
hsa-miR-548e-3p hsa-miR-888-3p hsa-miR-548f-3p hsa-miR-488-3p hsa-miR-424-3p hsa-miR-629-3p hsa-miR-494-3p hsa-miR-374b-3p hsa-miR-198 hsa-miR-551b-3p hsa-miR-4782-5p hsa-miR-219a-5p hsa-miR-1286 hsa-miR-32-3p hsa-miR-616-3p hsa-miR-223-3p hsa-miR-19a-3p hsa-miR-101-3p hsa-miR-323a-3p hsa-miR-3163 hsa-miR-363-3p hsa-miR-367-3p hsa-miR-548c-3p hsa-miR-129-5p hsa-miR-92b-3p
hsa-miR-130a-3p hsa-miR-770-5p hsa-miR-136-3p hsa-miR-374a-3p hsa-miR-9-3p hsa-miR-605-5p hsa-miR-1283 hsa-miR-4321 hsa-miR-184 hsa-miR-92a-1-5p hsa-miR-218-1-3p hsa-miR-3148 hsa-miR-10b-3p hsa-miR-3180-3p hsa-miR-548o-3p hsa-miR-589-3p hsa-miR-148b-3p hsa-miR-4282 hsa-miR-570-3p hsa-miR-19b-1-5p hsa-miR-152-3p hsa-miR-525-3p hsa-miR-186-3p hsa-miR-3529-5p hsa-miR-548a-3p
hsa-miR-4274 hsa-miR-25-3p hsa-miR-151a-3p hsa-miR-3133 hsa-miR-373-3p hsa-miR-548x-3p hsa-miR-182-3p hsa-miR-495-3p hsa-miR-499a-3p hsa-miR-1197 hsa-miR-524-3p hsa-miR-148a-3p hsa-miR-126-3p hsa-miR-23a-3p hsa-miR-520a-3p hsa-miR-520d-3p hsa-miR-96-3p hsa-miR-7-1-3p hsa-miR-1323 hsa-miR-7-2-3p hsa-miR-23b-3p
